Organism: Sus scrofa
Source: Gene Ontology annotations
Aspect: molecular function
Evidence codes: IBA biological aspect of ancestor; IEA electronic annotation; ISS sequence or structural similarity

Genes annotated directly (3):
- PAFAH1B2 (platelet activating factor acetylhydrolase 1b catalytic subunit 2): enables, IBA
- LCAT (lecithin-cholesterol acyltransferase): enables, IEA; ISS
- PAFAH1B3 (platelet activating factor acetylhydrolase 1b catalytic subunit 3): enables, IBA

GO term: platelet-activating factor acetyltransferase activity
Catalysis of the reaction: 1-radyl-2-acyl-sn-glycero-3-phospholipid + 1-alkyl-2-acetyl-sn-glycero-3-phosphocholine = 1-alkyl-2-lyso-sn-glycero-3-phosphocholine + 1-radyl-2-acetyl-sn-glycero-3-phospholipid.
Identifier: GO:0047179
Synonyms: PAF acetyltransferase activity
Parent terms: is a acetyltransferase activity
